Gene set: abnormality of adipose tissue
Species: Homo sapiens
Database: Harmonizome dataset GWASdb SNP-Phenotype Associations
Description: An abnormality of adipose tissue20110), which is loose connective tissue composed of adipocytes. (Human Phenotype Ontology, HP_0009124)
Link: http://jjwanglab.org/gwasdb/gwasdb2/gwasdb2/go_trait/HP:0009124
Set type: phenotype
Association: gene-phenotype associations by manual GWAS curation
Measurement: genetic association by data aggregation from genome-wide association and other genetic association studies

Genes (59):
FTO IGFBP5 DNAH10 ADAMTS9-AS2 RBFOX1 TAF4B SNX29 BACH2 RORA TSHR KCND3 QPCTL OPCML MAD2L2 SLC7A10 NR3C2 KCNH5 FOXP1 MICA SORBS2 HAPLN1 WDR49 SLC39A11 TP73 CADM2
PCDHA9 TLE1 NSUN2 TSBP1 TBXT PSAT1 RREB1 GPC6 ADCY2 SIK3 SLC22A8 SLC15A5 PMS1 ZFAT RHBG RANBP17 ITPKB STXBP6 BACH1 GPATCH2 ZNF664 LHPP PEBP4 MYO3B MGAT5
LARGE1 RPS14 KSR2 RORB SMAD6 CNTN6 MYCBPAP ADAMTS2 CNTNAP2
